Gene set: skeletal muscle tissue development (GO:0007519)
Species: Danio rerio
Database: FishEnrichr library GO Biological Process 2018
Set type: genes annotated to a Gene Ontology biological process

Genes (51):
- klhl40a (kelch like family member 40a)
- six1a (SIX homeobox 1a)
- ambra1b (autophagy and beclin 1 regulator 1b)
- myf6 (myogenic factor 6)
- rbm24a (RNA binding motif protein 24a)
- myf5 (myogenic factor 5)
- ambra1a (autophagy and beclin 1 regulator 1a)
- synpo2la (synaptopodin 2-like a)
- smyd2a (SET and MYND domain containing 2a)
- disp1 (dispatched RND transporter family member 1)
- popdc1 (popeye domain cAMP effector 1)
- hmgcra (3-hydroxy-3-methylglutaryl-CoA reductase a)
- ankrd1b (ankyrin repeat domain 1b (cardiac muscle))
- bag3 (BAG cochaperone 3)
- cryaba (crystallin, alpha B, a)
- nfixa (nuclear factor I/Xa)
- myhz2 (myosin, heavy polypeptide 2, fast muscle specific)
- kif5bb (kinesin family member 5B, b)
- mtm1 (myotubularin 1)
- mybpc1 (myosin binding protein C1)
- dok7b (docking protein 7b)
- ttn.2 (titin, tandem duplicate 2)
- klhl41a (kelch like family member 41a)
- tnni3k (TNNI3 interacting kinase)
- six1b (SIX homeobox 1b)
- sox6 (SRY-box transcription factor 6)
- gfpt1 (glutamine--fructose-6-phosphate transaminase 1)
- klhl40b (kelch like family member 40b)
- cryabb (crystallin, alpha B, b)
- marcksb (myristoylated alanine-rich protein kinase C substrate b)
- tardbpa (TAR DNA binding protein a)
- dmd (dystrophin)
- marcksa (myristoylated alanine-rich protein kinase C substrate a)
- sil1 (SIL1 nucleotide exchange factor)
- gdf6a (growth differentiation factor 6a)
- rbm24b (RNA binding motif protein 24b)
- shha (sonic hedgehog signaling molecule a)
- dag1 (dystroglycan 1)
- cdkn1a (cyclin dependent kinase inhibitor 1A)
- selenon (selenoprotein N)
- adss1 (adenylosuccinate synthase 1)
- ankrd2 (ankyrin repeat domain 2 (stretch responsive muscle))
- synpo2lb (synaptopodin 2-like b)
- gfra3 (GDNF family receptor alpha 3)
- itga7 (integrin subunit alpha 7)
- ldb3a (LIM domain binding 3a)
- klhl41b (kelch like family member 41b)
- fxr1 (FMR1 autosomal homolog 1)
- unc45b (unc-45 myosin chaperone B)
- mtmr12 (myotubularin related protein 12)
- kif5ba (kinesin family member 5B, a)
